# NFX1 (nuclear transcription factor, X-box binding 1)

Organism: Homo sapiens
Source: ChEA3 tissue library, colon
Content: genes co-expressed with the factor in samples of this tissue

Co-expressed genes (300):
CFAP69, ERVW-1, AP002962.1, FBXO15, TRAPPC3L, FGF13, CYP46A1, ZC3H11D, NXNL2, SPTLC3, EFCAB6, CCDC169, CCDC144A, ASPA, ZNF333, MAGI2, DELEC1, CYB5R5, NTRK3, ADAM32, HTN1, TOGARAM2, TMEM213, EPPIN, HTRA4,
KCNV1, CFAP251, TCTN1, SLC1A6, TIGD1, CLN5, GPR137C, AP4S1, PPP5D1P, SPATA6L, ZNF780A, PCDHA4, CACNB4, ZNF37BP, IQCF3, RP11-574M7.1, PGBD2, SCRG1, TMC2, ZNF493, KLRD1, TPH2, SRD5A1, PLEKHA5, AC008072.1,
KIR3DX1, TCAF2, CSMD3, LCLAT1, ZNF471, RGSL1, TECRL, CCDC30, ZNF480, LDHAL6CP, POU5F2, LINC02898, POTEC, SEC14L6, SLC7A14, OPRM1, GLIPR1L2, CASP14, KLF8, INTU, MCF2L2, PARP15, ADAMTS16, RP11-455G16.1, TTC7B,
L2HGDH, ZNF562, DYNAP, ZSCAN30, AKR1B15, ZNF445, RP11-484L7.2, UNC13C, SZT2, RPS4XP5, CCDC122, FAM228B, CTCFL, SSTR2, ADCY2, ZFP42, RP5-1000K24.2, PLEKHA1, KIF6, PLEKHD1, PKD1L2, ZYG11A, SLFN12L, GTF2IP7, CACNA1A,
KCNB1, GALR1, TMPRSS11B, OR7D2, UNC80, ZKSCAN3, ZNF542P, AC004076.7, RP11-169L17.3, CFAP221, ATP5F1AP10, MGAT4C, OLA1P3, GRM1, SULT1C5P, TTC34, ANKRD20A3P, GLB1L3, ZNF382, AC008132.13, TEX35, FBXW12, HYDIN, OR11A1, RP11-402K9.1,
CCL16, ANKRD20A19P, CPAMD8, ANKRD20A8P, ZNF37A, CTD-2554C21.2, TP63, HNRNPA1P54, CFL1P1, KYNU, FAM227A, FAM241A, C2CD3, MYO15A, BSND, PLA2G2C, ACBD7, TRMT9B, KCNMB3, SLITRK5, RILPL1, RP11-386I23.1, TBC1D7, ZNF225, CRPPA,
RP11-453N18.1, BEND6, SUCLG2P4, CCDC38, CYP4F8, ZNF891, ZNF568, FAM47E, YWHAQP5, ARHGAP28, WHAMMP3, ZNF826P, PINLYP, ST8SIA5, WHAMMP2, ZNF667, SCD5, AP003068.18, SLC22A25, RP11-678L1.1, PUS7L, PRDM14, NOPCHAP1, TPRXL, TEX9,
CFAP107, CCDC144BP, ZNF774, AC000367.1, XRCC2, C2orf92, NEGR1, APELA, PDE4DIP, SLC19A4P, FRK, KCNA7, APOL4, ANKLE1, DENND2C, AP006285.1, AP006285.2, EFCAB3, WTIP, PLA2G4D, ZNF470, RP11-749H20.3, BEST3, ZNF675, CPN2,
ZNF626, CTD-2062F14.2, ZDHHC15, TNFRSF9, ABCA9, SCART1, ADGRD2, MTO1, NEK5, CEP89, GYG2P1, ACOXL, CORIN, FAM186A, AVL9, CGA, RP11-58E21.1, NANOG, SLC24A2, DRC8, PGBD4, EYS, PDE11A, CTB-167G5.6, KIN,
EML6, ABCC9, GADL1, CTD-2206N4.4, XKR5, COL28A1, NWD1, GCSAML, ANKRD18B, DNAH11, RAX2, GRM6, TCF23, A2ML1, ZNF285, ASB18, ANKRD30A, SHISA9, CFAP74, ZNF99, ZNF233, OPA3, ZFP14, CDC20B, SRGAP1,
STK33, RDH16, AC063976.7, ZFP82, PNLIPRP1, CHRM5, LPIN1, SLC16A10, RP11-99A14.1, GNRHR2, PDZD7, SNTG1, ZNF527, CFAP92, CNDP1, BTBD7P1, TPTE2P2, HTN3, GPLD1, ORC6, NOS1, SLC30A8, PRDM5, CEP43, AL023806.1,
RPAP2, CLLU1, RP11-762H8.2, TPTE, ARHGAP22, ANKRD7, ANKUB1, CEP126, TNR, TMPRSS12, USP8, MTRFR, ZNF419, SFXN2, STRC, SLC4A8, MORN3, TMEM116, MIPOL1, RP11-44F14.1, RBM28, FRMPD2, SLC16A7, ATAD3C, EFCAB12
